GO term: protein insertion into mitochondrial inner membrane
Species: Xenopus tropicalis
Database: Gene Ontology annotations
Description: The processes mediating the insertion of proteins into the mitochondrial inner membrane. Mitochondrial inner membrane proteins can get inserted from the cytosol, by crossing the outer membrane and being guided by an inner membrane translocase complex into their final destination in the inner membrane. Some proteins present in the intermembrane space can get inserted into the inner mitochondrial membrane. Finally, some proteins are inserted into the inner membrane from the matrix side of the membrane.
Identifier: GO:0045039
Synonyms: mitochondrial inner membrane protein import; protein import into mitochondrial inner membrane; protein transport into mitochondrial inner membrane
Parent terms: is a inner mitochondrial membrane organization; is a mitochondrial protein import pathway
Aspect: biological process
Evidence codes: IBA biological aspect of ancestor; IEA electronic annotation; ISS sequence or structural similarity

Genes annotated directly (3):
- timm10 (translocase of inner mitochondrial membrane 10 homolog): acts upstream of or within, IEA
- timm22 (translocase of inner mitochondrial membrane 22 homolog): acts upstream of or within, IEA; ISS
- timm9 (translocase of inner mitochondrial membrane 9 homolog): acts upstream of or within, IEA | involved in, IBA

Genes annotated directly: involved in, IBA (4):
timm10b, timm29, tomm70, romo1
